Organism: Homo sapiens
Source: miEAA, miRTarBase mature

microRNAs (24):
hsa-miR-106b-5p hsa-miR-1200 hsa-miR-17-5p hsa-miR-19a-3p hsa-miR-19b-3p hsa-miR-20a-3p hsa-miR-20a-5p hsa-miR-20b-5p hsa-miR-3074-5p hsa-miR-335-5p hsa-miR-33a-5p hsa-miR-33b-5p hsa-miR-3680-3p hsa-miR-378a-5p hsa-miR-450b-5p hsa-miR-4686 hsa-miR-507 hsa-miR-519d-3p hsa-miR-557 hsa-miR-7152-5p hsa-miR-8062 hsa-miR-8485 hsa-miR-93-5p hsa-miR-98-5p

microRNA set: FAM46C
